Organism: Mus musculus
Source: Alliance of Genome Resources disease annotations
Evidence codes: IEA electronic annotation

Associated genes (5):
- Ndufab1 (NADH:ubiquinone oxidoreductase subunit AB1): implicated via orthology, IEA based on ND-ACP (Dme)
- Ppcdc (phosphopantothenoylcysteine decarboxylase): implicated via orthology, IEA based on Ppcdc (Dme)
- Fth1 (ferritin heavy polypeptide 1): implicated via orthology, IEA based on FTH1 (Hsa)
- Crat (carnitine acetyltransferase): implicated via orthology, IEA based on CRAT (Hsa)
- Reps1 (RalBP1 associated Eps domain containing protein): implicated via orthology, IEA based on REPS1 (Hsa)

Further genes annotated to more specific terms (19):
1600014C10Rik, Coasy, Dcakd, Ftl1, Ftl2-ps, gnd, inad, nad, Pank1, Pank2, Pank3, Pank4, Pla2g6, Snca, Sncb, Sncg, Wdr45, Wipi1, Wipi2

Disease: neurodegeneration with brain iron accumulation
A neurodegenerative disease characterized by progressive iron accumulation in the basal ganglia and other regions of the brain, resulting in extrapyramidal movements, such as parkinsonism and dystonia.
Identifier: DOID:0110734
Synonyms: NBIA; neurodegeneration with brain iron accumulation (NBIA)
Parent terms: is a neurodegenerative disease; is a iron metabolism disease; is a neuroaxonal dystrophy
Child terms with annotated genes: neurodegeneration with brain iron accumulation 2A (4); neurodegeneration with brain iron accumulation 2B (1); neurodegeneration with brain iron accumulation 3 (2); neurodegeneration with brain iron accumulation 4 (1); neurodegeneration with brain iron accumulation 5 (3); neurodegeneration with brain iron accumulation 6 (2); pantothenate kinase-associated neurodegeneration (7)
